Organism: Mus musculus
Source: miEAA, GO Annotations indirect mature

microRNAs (7):
- mmu-miR-10a-5p
- mmu-miR-10b-5p
- mmu-miR-129-5p
- mmu-miR-1912-3p
- mmu-miR-335-3p
- mmu-miR-335-5p
- mmu-miR-874-3p

microRNA set: complement receptor activity (GO:0004875)
